Disease: intestinal atresia
Species: Saccharomyces cerevisiae S288C
Database: Alliance of Genome Resources disease annotations
Description: Congenital obliteration of the lumen of the intestine, with the ILEUM involved in 50% of the cases and the JEJUNUM and DUODENUM following in frequency. It is the most frequent cause of INTESTINAL OBSTRUCTION in NEWBORNS. (From Stedman, 25th ed)
Identifier: DOID:10486
Synonyms: apple peel intestinal atresia; apple peel small bowel syndrome; Apple Peel Syndrome; Apple Peel Syndromes; Congenital Intestinal Atresia; Congenital Intestinal Atresias
Parent terms: is a intestinal disease; is a Digestive System Abnormalities
Evidence codes: IEA electronic annotation; ISS sequence or structural similarity

Associated genes (2):
- ACT1 (actin): implicated, ISS based on ACTB (Hsa) PMID:34970864
- STT4 (1-phosphatidylinositol 4-kinase STT4): implicated via orthology, IEA based on PI4KA (Hsa)
